Organism: Homo sapiens
Source: Enrichr library Jensen TISSUES
Set type: genes or proteins expressed in a tissue or cell type
Resource: http://tissues.jensenlab.org/

Genes (14):
GALK2, GALK1, CAND1, KPNB1, PPIP5K1, EXOC7, CNNM4, RPS3, PDCL3, RIMS1, MED16, SEC23A, TCOF1, TAC4

Gene list: Transfer_cell
